resistance to chemicals: decreased (camptothecin) (part 1 of 2)
Saccharomyces cerevisiae S288C, Saccharomyces Genome Database phenotype annotations

Parent terms: is a resistance to chemicals: decreased

Genes whose perturbation gives this phenotype (845):
- HIR2 (Hir2p): null, systematic mutation set PMID:21179023
- SPC105: conditional, systematic mutation set PMID:36192463
- STP4: null, systematic mutation set PMID:21179023
- ILV3: conditional, systematic mutation set PMID:36192463
- PFS2: conditional, systematic mutation set PMID:36192463
- SMP1: overexpression, classical genetics, increased sensitivity to genotoxic stress induced by treatment with camptothecin in a strain induced PMID:42263676
- AIR1: null, systematic mutation set PMID:21179023
- RPA135: conditional, systematic mutation set PMID:36192463
- TIF4632: null, systematic mutation set PMID:21179023
- HOF1: null, systematic mutation set, moderate sensitivity PMID:14661025
- RRN11: conditional, systematic mutation set PMID:36192463
- SDS22: conditional, systematic mutation set PMID:36192463
- CNE1 (calnexin): null, systematic mutation set PMID:21179023
- BMH1: null, systematic mutation set PMID:21179023
- GND1: null, classical genetics, 10 fold reduction in viability PMID:18056469
- MMS1: null, classical genetics PMID:11810260; null, systematic mutation set, strong sensitivity PMID:14661025; null, homozygous diploid, competitive growth, growth for 5 generations PMID:16121259; 5 more
- ARH1: conditional, systematic mutation set PMID:36192463
- IES4: null, systematic mutation set PMID:21179023
- FAR10: null, systematic mutation set PMID:21179023
- SSY5: conditional, systematic mutation set PMID:36192463
- MDM20: null, classical genetics PMID:12783868; null, systematic mutation set, weak sensitivity PMID:14661025
- LCP5: conditional, systematic mutation set PMID:36192463
- UBC7: null, systematic mutation set PMID:21179023
- CSL4: conditional, systematic mutation set PMID:36192463
- KSP1: null, systematic mutation set PMID:21179023
- CDC8: conditional, systematic mutation set PMID:36192463
- HRD1: null, systematic mutation set PMID:21179023
- PRE10: conditional, systematic mutation set PMID:36192463
- MPH1: overexpression, classical genetics PMID:27585847
- CKS1: conditional, systematic mutation set PMID:36192463
- DBP5: conditional, systematic mutation set PMID:36192463
- YMD8: null, systematic mutation set PMID:21179023
- YAP1: null, systematic mutation set PMID:21179023
- DBP10: conditional, systematic mutation set PMID:36192463
- PHO80: null, systematic mutation set PMID:21179023
- NUP1 (FG-nucleoporin NUP1): conditional, systematic mutation set PMID:36192463
- SEC22: conditional, systematic mutation set PMID:36192463
- DIM1: conditional, systematic mutation set PMID:36192463
- BEM1: null, systematic mutation set, weak sensitivity PMID:14661025
- TRS23: conditional, systematic mutation set PMID:36192463
- RPN1: conditional, systematic mutation set PMID:36192463
- TOF2: null, systematic mutation set PMID:21179023
- CDC16: conditional, systematic mutation set PMID:36192463
- MMS4: null, systematic mutation set, strong sensitivity PMID:14661025; null, homozygous diploid, competitive growth, growth for 20 generations PMID:16121259; null, homozygous diploid, competitive growth, growth for 5 generations PMID:16121259; 3 more
- SOG2: conditional, systematic mutation set PMID:36192463
- MOB2: conditional, systematic mutation set PMID:36192463
- ENP2: conditional, systematic mutation set PMID:36192463
- BDF2: null, systematic mutation set PMID:21179023
- PDA1 (pyruvate dehydrogenase (acetyl-transferring) subunit E1 alpha): null, systematic mutation set PMID:21179023
- RAD24: null, systematic mutation set, strong sensitivity PMID:14661025; null, homozygous diploid, competitive growth, growth for 20 generations PMID:16121259; null, systematic mutation set PMID:21179023; 1 more
- ESA1: conditional, classical genetics PMID:19596907; conditional, systematic mutation set PMID:36192463
- SDH3: conditional, systematic mutation set PMID:36192463
- SOD1: null, systematic mutation set, weak sensitivity PMID:14661025
- RSC8 (Rsc8p): null, heterozygous diploid, systematic mutation set PMID:14718172; conditional, systematic mutation set PMID:36192463
- DCP2: conditional, systematic mutation set PMID:36192463
- MVD1: conditional, systematic mutation set PMID:36192463
- PWP1: conditional, systematic mutation set PMID:36192463
- ATP16: conditional, systematic mutation set PMID:36192463
- VTC4: conditional, systematic mutation set PMID:36192463
- CDC43: conditional, systematic mutation set PMID:36192463
- CMS1: null, heterozygous diploid, systematic mutation set PMID:14718172
- TRM12: null, heterozygous diploid, systematic mutation set PMID:14718172
- STU2: conditional, systematic mutation set PMID:36192463
- HAP5: null, systematic mutation set PMID:21179023
- MCM3: conditional, systematic mutation set PMID:36192463
- APQ12: null, heterozygous diploid, systematic mutation set PMID:14718172
- AFG2: null, heterozygous diploid, systematic mutation set PMID:14718172
- RRP12: conditional, systematic mutation set PMID:36192463
- HIR3: null, systematic mutation set PMID:21179023
- RFA3: conditional, systematic mutation set PMID:36192463
- ARC40: conditional, systematic mutation set PMID:36192463
- FCP1: conditional, systematic mutation set PMID:36192463
- OAF1: null, systematic mutation set PMID:21179023
- RAD59: null, systematic mutation set, strong sensitivity PMID:14661025; null, homozygous diploid, competitive growth, growth for 20 generations PMID:16121259; null, homozygous diploid, competitive growth, growth for 5 generations PMID:16121259; 2 more
- RTT107: null, systematic mutation set, moderate sensitivity PMID:14661025; null, homozygous diploid, competitive growth, growth for 5 generations PMID:16121259; null, classical genetics PMID:19390089; 3 more
- RSC58: conditional, systematic mutation set PMID:36192463
- IDI1: conditional, systematic mutation set PMID:36192463
- POL31: conditional, systematic mutation set PMID:36192463
- ASA1: conditional, systematic mutation set PMID:36192463
- HEM12: conditional, systematic mutation set PMID:36192463
- PPZ1 (salt homeostasis regulator): null, systematic mutation set PMID:21179023
- APC2: conditional, systematic mutation set PMID:36192463
- MRD1: conditional, systematic mutation set PMID:36192463
- SSH1: null, systematic mutation set PMID:21179023
- RFC2: conditional, systematic mutation set PMID:36192463
- TOP1: reduction of function, classical genetics PMID:18056711; null, classical genetics PMID:33141948
- TAF7: conditional, systematic mutation set PMID:36192463
- SPT15: conditional, systematic mutation set PMID:36192463
- IES6: null, systematic mutation set, weak sensitivity PMID:14661025
- DUT1: conditional, systematic mutation set PMID:36192463
- HTA2: reduction of function, classical genetics PMID:12792653
- PCF11: conditional, systematic mutation set PMID:36192463
- SCC2: conditional, systematic mutation set PMID:36192463
- COG4: conditional, systematic mutation set PMID:36192463
- PAF1: null, classical genetics PMID:25534857
- HIR1 (Hir1p): null, systematic mutation set PMID:21179023
- HTB1: conditional, systematic mutation set PMID:36192463
- RPL28: conditional, systematic mutation set PMID:36192463
- ADH1: null, systematic mutation set, weak sensitivity PMID:14661025
- CCA1 (tRNA adenylyltransferase): conditional, systematic mutation set PMID:36192463
- GIS3: null, heterozygous diploid, systematic mutation set PMID:14718172
- SLI15: conditional, systematic mutation set PMID:36192463
- NET1 (Net1p): conditional, systematic mutation set PMID:36192463
- RPC34: conditional, systematic mutation set PMID:36192463
- CDC53: conditional, systematic mutation set PMID:36192463
- TRX2: null, heterozygous diploid, systematic mutation set PMID:14718172
- DPB4: null, systematic mutation set PMID:21179023; null, classical genetics PMID:34362907
- GAA1: conditional, systematic mutation set PMID:36192463
- CFT1: conditional, systematic mutation set PMID:36192463
- VPS21: null, systematic mutation set PMID:21179023
- HHT2: unspecified, classical genetics PMID:19796999
- HMT1: null, systematic mutation set PMID:21179023
- CAB3: conditional, systematic mutation set PMID:36192463
- ERG9: conditional, systematic mutation set PMID:36192463
- SRO9: null, systematic mutation set PMID:21179023
- SGS1: null, systematic mutation set, moderate sensitivity PMID:14661025; null, classical genetics PMID:24440721; reduction of function, classical genetics PMID:24440721
- CDC19: conditional, systematic mutation set PMID:36192463
- HRP1: conditional, systematic mutation set PMID:36192463
- UTP15: conditional, systematic mutation set PMID:36192463
- CTI6: null, systematic mutation set PMID:21179023
- THP2: null, systematic mutation set PMID:21179023
- RVS161: null, systematic mutation set, strong sensitivity PMID:14661025
- REA1: conditional, systematic mutation set PMID:36192463
- PHS1: conditional, systematic mutation set PMID:36192463
- ORC3 (origin recognition complex subunit 3): conditional, systematic mutation set PMID:36192463
- TRS20: conditional, systematic mutation set PMID:36192463
- SPC3: conditional, systematic mutation set PMID:36192463
- HCM1: null, systematic mutation set PMID:21179023
- MCD1: conditional, classical genetics, semi-permissive temperature (30°C) PMID:10066793; conditional, systematic mutation set PMID:36192463
- CDC11: conditional, systematic mutation set PMID:36192463
- ZIM17: conditional, systematic mutation set PMID:36192463
- ZPR1: conditional, systematic mutation set PMID:36192463
- MSN5: null, systematic mutation set PMID:21179023
- DPB11 (protein kinase activating protein DPB11): conditional, systematic mutation set PMID:36192463
- RAD52 (recombinase RAD52): null, systematic mutation set, strong sensitivity PMID:14661025; null, homozygous diploid, competitive growth, growth for 5 generations PMID:16121259; null, classical genetics PMID:17965250; 3 more
- PRE6 (proteasome core particle subunit alpha 4): conditional, systematic mutation set PMID:36192463
- GCD2: conditional, systematic mutation set PMID:36192463
- PGK1: conditional, systematic mutation set PMID:36192463
- NAB3: conditional, classical genetics, elevated temperature (37°C) PMID:23050233
- NUP116: conditional, systematic mutation set PMID:36192463
- NFS1: conditional, systematic mutation set PMID:36192463
- IPP1: conditional, systematic mutation set PMID:36192463
- IQG1: conditional, systematic mutation set PMID:36192463
- ARC35: conditional, systematic mutation set PMID:36192463
- RIM20: null, systematic mutation set PMID:21179023
- KRS1: conditional, systematic mutation set PMID:36192463
- BDF1: null, systematic mutation set, moderate sensitivity PMID:14661025; null, classical genetics, hypersensitive PMID:34056863; reduction of function, classical genetics, hypersensitive relative to wt PMID:34056863; 2 more
- RAD2: overexpression, classical genetics, increase in sensitivity to DNA damaging agents including CPT PMID:28704715
- DYS1: conditional, systematic mutation set PMID:36192463
- FMN1: conditional, systematic mutation set PMID:36192463
- TDP1 (tyrosyl-DNA phosphodiesterase 1): overexpression, classical genetics PMID:15135727; null, systematic mutation set PMID:21179023; overexpression, classical genetics PMID:27551064
- NDC80: conditional, systematic mutation set PMID:36192463
- CIK1 (Cik1p): null, systematic mutation set PMID:21179023
- FHL1: conditional, systematic mutation set PMID:36192463
- SPT23 (Spt23p): null, systematic mutation set PMID:21179023
- PMS1: null, systematic mutation set PMID:21179023
- HTA1: reduction of function, classical genetics PMID:12792653
- RPT5: conditional, systematic mutation set PMID:36192463
- CCR4: null, systematic mutation set, moderate sensitivity PMID:14661025
- NUP192: conditional, systematic mutation set PMID:36192463
- RGR1: conditional, systematic mutation set PMID:36192463
- MAS1: conditional, systematic mutation set PMID:36192463
- PSH1: null, systematic mutation set PMID:21179023
- UBP12: overexpression, classical genetics PMID:27585847
- PRP18: conditional, systematic mutation set PMID:36192463
- TEL2: conditional, systematic mutation set PMID:36192463
- CWC22: conditional, systematic mutation set PMID:36192463
- ASK1: conditional, systematic mutation set PMID:36192463
- RSC6: conditional, systematic mutation set PMID:36192463
- VPS30: null, systematic mutation set PMID:21179023
- LDB18: null, systematic mutation set PMID:21179023
- SWD1: null, systematic mutation set PMID:21179023
- BRR2 (ATP-dependent RNA helicase BRR2): conditional, systematic mutation set PMID:36192463
- PMR1: null, systematic mutation set PMID:21179023
- SEC13: conditional, systematic mutation set PMID:36192463
- HYP2: conditional, systematic mutation set PMID:36192463
- DBR1: null, systematic mutation set PMID:21179023
- PSE1: conditional, systematic mutation set PMID:36192463
- ALG12: null, systematic mutation set PMID:21179023
- PSY3: null, systematic mutation set PMID:21179023; null, classical genetics PMID:27298254
- SMC5: conditional, systematic mutation set PMID:36192463
- ORC2: conditional, systematic mutation set PMID:36192463
- CSM2: null, classical genetics PMID:27298254
- RPL42A: conditional, systematic mutation set PMID:36192463
- IML3: null, systematic mutation set PMID:21179023
- PTP2: null, systematic mutation set PMID:21179023
- RTT105: null, classical genetics PMID:30065069
- SUP35: conditional, systematic mutation set PMID:36192463
- RPN13 (proteasome regulatory particle lid subunit RPN13): null, systematic mutation set PMID:21179023
- SNM1: conditional, systematic mutation set PMID:36192463
- NOP19: conditional, systematic mutation set PMID:36192463
- RVS167: null, systematic mutation set, moderate sensitivity PMID:14661025
- DCP1: conditional, systematic mutation set PMID:36192463
- SGF73: null, systematic mutation set PMID:21179023
- FAL1: conditional, systematic mutation set PMID:36192463
- DBP6: conditional, systematic mutation set PMID:36192463
- BOS1: conditional, systematic mutation set PMID:36192463
- RAD54: null, systematic mutation set, strong sensitivity PMID:14661025; null, homozygous diploid, competitive growth, growth for 5 generations PMID:16121259; null, systematic mutation set PMID:21179023; 1 more
- NOP58: conditional, systematic mutation set PMID:36192463
- RAD17: null, systematic mutation set, moderate sensitivity PMID:14661025; null, homozygous diploid, competitive growth, growth for 20 generations PMID:16121259; null, systematic mutation set PMID:21179023
- NIP1: conditional, systematic mutation set PMID:36192463
- UBP3: null, systematic mutation set, moderate sensitivity PMID:14661025
- MTC4: null, systematic mutation set PMID:21179023
- RPC82: conditional, systematic mutation set PMID:36192463
- TLG1 (Tlg1p): conditional, systematic mutation set PMID:36192463
- THO2: null, systematic mutation set, weak sensitivity PMID:14661025
- MMR1: null, heterozygous diploid, systematic mutation set PMID:14718172
- PEX6: null, systematic mutation set PMID:21179023
- RNA1: conditional, systematic mutation set PMID:36192463
- LIP1: conditional, systematic mutation set PMID:36192463
- MED11: conditional, systematic mutation set PMID:36192463
- POL12: conditional, systematic mutation set PMID:36192463
- DCC1: null, systematic mutation set, moderate sensitivity PMID:14661025; null, classical genetics PMID:16219777; null, systematic mutation set PMID:21179023
- BCP1: conditional, systematic mutation set PMID:36192463
- MED7: conditional, systematic mutation set PMID:36192463
- DNA2: overexpression, classical genetics PMID:27585847; conditional, classical genetics, permissive temperature (30°C) PMID:32638513; conditional, systematic mutation set PMID:36192463
- PMT1: null, systematic mutation set PMID:21179023
- ERG13 (hydroxymethylglutaryl-CoA synthase): conditional, systematic mutation set PMID:36192463
- CDC4: conditional, systematic mutation set PMID:36192463
- TOM20 (TOM complex receptor protein TOM20): conditional, systematic mutation set PMID:36192463
- RPA34: null, systematic mutation set PMID:21179023
- RSM10: conditional, systematic mutation set PMID:36192463
- KEX2: null, systematic mutation set PMID:21179023
- NTE1: null, systematic mutation set PMID:21179023
- RPN3: conditional, systematic mutation set PMID:36192463
- SEC20: conditional, systematic mutation set PMID:36192463
- SWD2: conditional, systematic mutation set PMID:36192463
- CTF13: conditional, systematic mutation set PMID:36192463
- SEC27: conditional, systematic mutation set PMID:36192463
- KRE9: conditional, systematic mutation set PMID:36192463
- YTM1: conditional, systematic mutation set PMID:36192463
- RTT109: null, systematic mutation set, strong sensitivity PMID:14661025; null, homozygous diploid, competitive growth, growth for 5 generations PMID:16121259; null, classical genetics PMID:19796999; 1 more
- ILV5: conditional, systematic mutation set PMID:36192463
- CDC48: conditional, systematic mutation set PMID:36192463
- TOM6: null, heterozygous diploid, systematic mutation set PMID:14718172
- CDC37: conditional, systematic mutation set PMID:36192463
- RPC53: conditional, systematic mutation set PMID:36192463
- BFA1: null, systematic mutation set PMID:21179023
- BUD6: null, systematic mutation set PMID:21179023
- MEX67: conditional, systematic mutation set PMID:36192463
- RFC1: conditional, systematic mutation set PMID:36192463
- RFC4: conditional, systematic mutation set PMID:36192463
- RPN7: conditional, systematic mutation set PMID:36192463
- SSU72: conditional, systematic mutation set PMID:36192463
- SPC25 (kinetochore-associated Ndc80 complex subunit SPC25): conditional, systematic mutation set PMID:36192463
- MME1: null, systematic mutation set, weak sensitivity PMID:14661025
- DBF2: null, systematic mutation set, moderate sensitivity PMID:14661025; null, systematic mutation set PMID:21179023; conditional, systematic mutation set PMID:36192463
- SNU13: conditional, systematic mutation set PMID:36192463
- ERG8: conditional, systematic mutation set PMID:36192463
- KRE29: conditional, systematic mutation set PMID:36192463
- NUD1 (Nud1p): conditional, systematic mutation set PMID:36192463
- YPL251W: null, heterozygous diploid, systematic mutation set PMID:14718172
- SLD3: conditional, systematic mutation set PMID:36192463
- YJU2: conditional, systematic mutation set PMID:36192463
- SEC7: conditional, systematic mutation set PMID:36192463
- RPB9: null, systematic mutation set, moderate sensitivity PMID:14661025
- RFA1: conditional, systematic mutation set PMID:36192463; reduction of function, classical genetics PMID:37140030
- MTW1: conditional, systematic mutation set PMID:36192463
- SCJ1: null, homozygous diploid, competitive growth, growth for 20 generations PMID:16121259
- RAD50: null, systematic mutation set, strong sensitivity PMID:14661025; null, homozygous diploid, competitive growth, growth for 5 generations PMID:16121259; null, homozygous diploid, competitive growth PMID:16738548; 4 more
- ERV14: null, systematic mutation set PMID:21179023
- MSA2: null, systematic mutation set PMID:21179023
- FAR3: null, systematic mutation set PMID:21179023
- YKT6: conditional, systematic mutation set PMID:36192463
- CDC12 (septin CDC12): conditional, systematic mutation set PMID:36192463
- PDS1: conditional, systematic mutation set PMID:36192463
- SEC8 (exocyst subunit SEC8): conditional, systematic mutation set PMID:36192463
- PMP3: null, systematic mutation set PMID:21179023
- AME1: conditional, systematic mutation set PMID:36192463
- PLP2: conditional, systematic mutation set PMID:36192463
- MEC1: null, classical genetics PMID:16219777
- CCT3: conditional, systematic mutation set PMID:36192463
- DSN1: conditional, systematic mutation set PMID:36192463
- UTP14: conditional, systematic mutation set PMID:36192463
- OST1: conditional, systematic mutation set PMID:36192463
- YRB1: conditional, systematic mutation set PMID:36192463
- PAN1: conditional, systematic mutation set PMID:36192463
- DYN3: null, systematic mutation set PMID:21179023
- YDJ1: null, classical genetics, 10 fold reduction in viability PMID:18056469; null, classical genetics PMID:22851130
- RET2: conditional, systematic mutation set PMID:36192463
- RLP24: conditional, systematic mutation set PMID:36192463
- PSY4: null, systematic mutation set PMID:21179023
- FUN12: null, systematic mutation set, weak sensitivity PMID:14661025
- RIM21: null, systematic mutation set PMID:21179023
- PSP2: null, systematic mutation set PMID:21179023
- HEM15: conditional, systematic mutation set PMID:36192463
- CDC23: conditional, systematic mutation set PMID:36192463
- SPP2: conditional, systematic mutation set PMID:36192463
- RVB1: conditional, systematic mutation set PMID:36192463
- TSC13: conditional, systematic mutation set PMID:36192463
- TAF8: conditional, systematic mutation set PMID:36192463
- YDR433W: null, systematic mutation set, moderate sensitivity PMID:14661025
- FUR1: conditional, systematic mutation set PMID:36192463
- GRS1: conditional, systematic mutation set PMID:36192463
- GCS1: null, systematic mutation set PMID:21179023
- TOF1: null, systematic mutation set, weak sensitivity PMID:14661025; null, classical genetics PMID:16219777; null, homozygous diploid, competitive growth PMID:16738548; 4 more
- MCM4 (MCM DNA helicase complex subunit MCM4): conditional, systematic mutation set PMID:36192463
- EAF1: null, systematic mutation set, moderate sensitivity PMID:14661025; null, systematic mutation set PMID:21179023
- TAH18: conditional, systematic mutation set PMID:36192463
- SEC26: conditional, systematic mutation set PMID:36192463
- CSM3: null, systematic mutation set, weak sensitivity PMID:14661025; null, homozygous diploid, competitive growth, growth for 20 generations PMID:16121259; null, classical genetics PMID:16219777; 2 more
- RNA15: conditional, systematic mutation set PMID:36192463
- CPR6: null, systematic mutation set PMID:21179023
- BUB2: null, systematic mutation set PMID:21179023
- NTR2: conditional, systematic mutation set PMID:36192463
- SEC3: conditional, systematic mutation set PMID:36192463
- RTT106: null, classical genetics PMID:18662540
- RNH1: null, classical genetics PMID:33141948
- TSC11: conditional, systematic mutation set PMID:36192463
- BLM10: null, systematic mutation set PMID:21179023
- RPS15: conditional, systematic mutation set PMID:36192463
- CDC42: conditional, systematic mutation set PMID:36192463
- UTP13: conditional, systematic mutation set PMID:36192463
- PEP8: null, systematic mutation set PMID:21179023
- STT3: conditional, systematic mutation set PMID:36192463
- TFG1: conditional, systematic mutation set PMID:36192463
- SSK1: null, systematic mutation set PMID:21179023
- SPC97: null, heterozygous diploid, systematic mutation set PMID:14718172
- CCT6: conditional, systematic mutation set PMID:36192463
- POL1: conditional, systematic mutation set PMID:36192463
- SAE2: null, systematic mutation set, moderate sensitivity PMID:14661025; null, homozygous diploid, competitive growth, growth for 20 generations PMID:16121259; null, homozygous diploid, competitive growth, growth for 5 generations PMID:16121259; 5 more
- LSM2: conditional, systematic mutation set PMID:36192463
- SPC2 (signal peptidase complex subunit SPC2): null, systematic mutation set PMID:21179023
- STS1: conditional, systematic mutation set PMID:36192463
- YIP1 (transporter YIP1): conditional, systematic mutation set PMID:36192463
- RSA4: conditional, systematic mutation set PMID:36192463
- CBF5: conditional, systematic mutation set PMID:36192463
- SME1: conditional, systematic mutation set PMID:36192463
- GAL11: null, systematic mutation set, moderate sensitivity PMID:14661025
- LCB2: conditional, systematic mutation set PMID:36192463
- SNU56: conditional, systematic mutation set PMID:36192463
- RAD55: null, systematic mutation set, strong sensitivity PMID:14661025; null, homozygous diploid, competitive growth, growth for 5 generations PMID:16121259; null, homozygous diploid, competitive growth PMID:16738548; 4 more
- SLX4: null, systematic mutation set PMID:21179023
- SLY1: conditional, systematic mutation set PMID:36192463
- DED1: conditional, systematic mutation set PMID:36192463
- ARL1 (Arf family GTPase ARL1): null, systematic mutation set PMID:21179023
- CDC21: conditional, systematic mutation set PMID:36192463
- NAT3: null, classical genetics PMID:12783868; null, systematic mutation set, moderate sensitivity PMID:14661025
- MYO2: conditional, systematic mutation set PMID:36192463
- RGD1: null, systematic mutation set PMID:21179023
- WHI5: null, systematic mutation set PMID:21179023
- RPC11: conditional, systematic mutation set PMID:36192463
- NUP170: null, systematic mutation set PMID:21179023
- SMX3: conditional, systematic mutation set PMID:36192463
- TIP20: conditional, systematic mutation set PMID:36192463
- SMC6: conditional, classical genetics, semi-permissive temperature (30°C) PMID:15010319
- RPN8: conditional, systematic mutation set PMID:36192463
- YCL007C: null, systematic mutation set, weak sensitivity PMID:14661025
- ALG1: conditional, systematic mutation set PMID:36192463
- CUE5: null, systematic mutation set PMID:21179023
- CGR1: null, systematic mutation set PMID:21179023
- ABD1: conditional, systematic mutation set PMID:36192463
- NUP84: null, systematic mutation set, moderate sensitivity PMID:14661025
- PER1: null, systematic mutation set PMID:21179023
- MCM6: conditional, systematic mutation set PMID:36192463
- RIB2: conditional, systematic mutation set PMID:36192463
- SEC21: conditional, systematic mutation set PMID:36192463
- BET1: conditional, systematic mutation set PMID:36192463
- HXK1 (hexokinase 1): null, systematic mutation set PMID:21179023
- CAK1: conditional, systematic mutation set PMID:36192463
- DED81: conditional, systematic mutation set PMID:36192463
- RPN2: conditional, systematic mutation set PMID:36192463
- DRS1: conditional, systematic mutation set PMID:36192463
- CDC39 (CCR4-NOT core subunit CDC39): conditional, systematic mutation set PMID:36192463
- UTP22: conditional, systematic mutation set PMID:36192463
- SAM35: conditional, systematic mutation set PMID:36192463
- HEM13: conditional, systematic mutation set PMID:36192463
- BET3: conditional, systematic mutation set PMID:36192463
- ERG11: conditional, systematic mutation set PMID:36192463
- NSE3 (Smc5-Smc6 complex subunit NSE3): conditional, systematic mutation set PMID:36192463
- FUN30: null, classical genetics PMID:19956593; null, classical genetics PMID:33141948
- SCS7: null, systematic mutation set, weak sensitivity PMID:14661025
- CDC9: conditional, systematic mutation set PMID:36192463
- TIF11: conditional, systematic mutation set PMID:36192463
- MCM1: conditional, systematic mutation set PMID:36192463
- RLP7 (Rlp7p): conditional, systematic mutation set PMID:36192463
- BEM2: null, systematic mutation set PMID:21179023
- STU1: conditional, systematic mutation set PMID:36192463
- ESC1: null, systematic mutation set PMID:21179023
- GTR1: null, systematic mutation set PMID:21179023
- RAD9: null, systematic mutation set, moderate sensitivity PMID:14661025; null, classical genetics PMID:17726056; reduction of function, classical genetics, phenotype is less severe than the null phenotype PMID:17726056; 1 more
- SRS2: null, systematic mutation set, moderate sensitivity PMID:14661025; null, homozygous diploid, competitive growth, growth for 5 generations PMID:16121259; null, homozygous diploid, competitive growth PMID:16738548; 2 more
- HOG1: null, systematic mutation set PMID:21179023
- CDC20: conditional, systematic mutation set PMID:36192463
- RAV1: null, systematic mutation set PMID:21179023
- FAR8: null, systematic mutation set PMID:21179023
- CAF40: null, systematic mutation set PMID:21179023
- SEC63: conditional, systematic mutation set PMID:36192463
- TAF4: conditional, systematic mutation set PMID:36192463
- WRS1 (tryptophan--tRNA ligase WRS1): conditional, systematic mutation set PMID:36192463
- UFE1: conditional, systematic mutation set PMID:36192463
- TIF6: conditional, systematic mutation set PMID:36192463
- USA1: null, systematic mutation set PMID:21179023
- MMS22 (Mms22p): null, systematic mutation set, strong sensitivity PMID:14661025; null, heterozygous diploid, systematic mutation set PMID:14718172; null, homozygous diploid, competitive growth, growth for 5 generations PMID:16121259; 3 more
- ORC4: conditional, systematic mutation set PMID:36192463
- MCM5: conditional, systematic mutation set PMID:36192463
- VIK1: null, systematic mutation set PMID:21179023
- SEC24 (COPII subunit SEC24): conditional, systematic mutation set PMID:36192463
- TOM22: conditional, systematic mutation set PMID:36192463
- TRM7: null, systematic mutation set PMID:21179023
- DIS3 (exosome catalytic subunit DIS3): reduction of function, classical genetics PMID:30724665
- TRS130: conditional, systematic mutation set PMID:36192463
- TIM50: conditional, systematic mutation set PMID:36192463
- SPC24: conditional, systematic mutation set PMID:36192463
- SPT16: conditional, systematic mutation set PMID:36192463
- PAP1: conditional, systematic mutation set PMID:36192463
- TAF12: conditional, systematic mutation set PMID:36192463
- FAB1: null, systematic mutation set, weak sensitivity PMID:14661025
- RPB5: conditional, systematic mutation set PMID:36192463
- PAP2: reduction of function, classical genetics PMID:11861546; null, classical genetics PMID:12665575
- CFT2: conditional, systematic mutation set PMID:36192463
- AUR1: conditional, systematic mutation set PMID:36192463
- OKP1: conditional, systematic mutation set PMID:36192463
- CDC24: conditional, systematic mutation set PMID:36192463
- MTR4: conditional, systematic mutation set PMID:36192463
- APC1: conditional, systematic mutation set PMID:36192463
- NVJ2: null, systematic mutation set PMID:21179023
- UBC1 (E2 ubiquitin-conjugating protein UBC1): conditional, systematic mutation set PMID:36192463
- PEF1: null, systematic mutation set PMID:21179023
- SRP21: conditional, systematic mutation set PMID:36192463
